proteoglycan sulfotransferase activity
Bos taurus, Gene Ontology annotations

Catalysis of the reaction: 3'-phosphoadenosine 5'-phosphosulfate + proteoglycan = adenosine 3',5'-bisphosphate + proteoglycan sulfate. A proteoglycan is a glycoprotein whose carbohydrate units are glycosaminoglycans.

Identifier: GO:0050698
Synonyms: proteoglycan sulphotransferase activity
Parent terms: is a sulfotransferase activity
Child terms with annotated genes: chondroitin sulfotransferase activity (6); heparan sulfate sulfotransferase activity (12); keratan sulfotransferase activity (1); dermatan sulfotransferase activity (4)
Aspect: molecular function
Evidence codes: IEA electronic annotation

Genes annotated directly (1):
- CHST3 (carbohydrate sulfotransferase 3): enables, IEA

Further genes annotated to more specific terms (18):
- CHST11 (carbohydrate sulfotransferase 11)
- CHST12 (carbohydrate sulfotransferase 12)
- CHST13 (carbohydrate sulfotransferase 13)
- CHST7 (carbohydrate sulfotransferase 7)
- CHST8 (carbohydrate sulfotransferase 8)
- HS2ST1 (heparan sulfate 2-O-sulfotransferase 1)
- HS3ST1 (heparan sulfate-glucosamine 3-sulfotransferase 1)
- HS3ST2 (heparan sulfate-glucosamine 3-sulfotransferase 2)
- HS3ST3A1 (heparan sulfate-glucosamine 3-sulfotransferase 3A1)
- HS3ST3B1 (heparan sulfate-glucosamine 3-sulfotransferase 3B1)
- HS3ST4 (heparan sulfate-glucosamine 3-sulfotransferase 4)
- HS3ST5 (heparan sulfate-glucosamine 3-sulfotransferase 5)
- HS6ST3 (heparan sulfate 6-O-sulfotransferase 3)
- NDST1 (N-deacetylase and N-sulfotransferase 1)
- NDST2 (N-deacetylase and N-sulfotransferase 2)
- NDST3 (N-deacetylase and N-sulfotransferase 3)
- NDST4 (N-deacetylase and N-sulfotransferase 4)
- UST (uronyl 2-sulfotransferase)
